Organism: Xenopus laevis
Source: Alliance of Genome Resources disease annotations
Evidence codes: IEA electronic annotation

Associated genes (38):
- abcc2.L (ATP binding cassette subfamily C member 2 L homeolog): implicated via orthology, IEA based on ABCC2 (Hsa)
- ace.L (angiotensin I converting enzyme L homeolog): implicated via orthology, IEA based on ACE (Hsa)
- ap3b1.L (adaptor related protein complex 3 subunit beta 1 L homeolog): implicated via orthology, IEA based on AP3B1 (Hsa)
- c5.L (complement C5 L homeolog): implicated via orthology, IEA based on C5 (Hsa)
- csf3.L (colony stimulating factor 3 L homeolog): implicated via orthology, IEA based on CSF3 (Hsa)
- csf3.S (colony stimulating factor 3 S homeolog): implicated via orthology, IEA based on CSF3 (Hsa)
- cyp2c8.2.L (cytochrome P450, family 2, subfamily C, polypeptide 8, gene 2 L homeolog): implicated via orthology, IEA based on CYP2C8 (Hsa)
- cyp2c8.L (cytochrome P450, family 2, subfamily C, polypeptide 8, gene 1 L homeolog): implicated via orthology, IEA based on CYP2C8 (Hsa)
- cyp2c8.S (cytochrome P450, family 2, subfamily C, polypeptide 8, gene 1 S homeolog): implicated via orthology, IEA based on CYP2C8 (Hsa)
- cyp3a5.L (cytochrome P450 family 3 subfamily A member 5 L homeolog): implicated via orthology, IEA based on CYP3A5 (Hsa)
- dpyd.L (dihydropyrimidine dehydrogenase L homeolog): implicated via orthology, IEA based on DPYD (Hsa)
- ercc1.L (excision repair cross-complementation group 1 L homeolog): implicated via orthology, IEA based on ERCC1 (Hsa)
- ercc2.L (excision repair cross-complementation group 2 L homeolog): implicated via orthology, IEA based on ERCC2 (Hsa)
- gfi1.L (growth factor independent 1 transcription repressor L homeolog): implicated via orthology, IEA based on GFI1 (Hsa)
- gfi1.S (growth factor independent 1 transcription repressor S homeolog): implicated via orthology, IEA based on GFI1 (Hsa)
- gstp1.L (glutathione S-transferase pi 1 L homeolog): implicated via orthology, IEA based on GSTP1 (Hsa)
- gstt1.L (glutathione S-transferase theta 1 L homeolog): implicated via orthology, IEA based on GSTT1 (Hsa)
- itpa.L (inosine triphosphatase L homeolog): implicated via orthology, IEA based on ITPA (Hsa)
- itpa.S (inosine triphosphatase S homeolog): implicated via orthology, IEA based on ITPA (Hsa)
- mbl2.L (mannose binding lectin 2 L homeolog): implicated via orthology, IEA based on MBL2 (Hsa)
- mdm2.L (MDM2 proto-oncogene L homeolog): implicated via orthology, IEA based on MDM2 (Hsa)
- mdm2.S (MDM2 proto-oncogene S homeolog): implicated via orthology, IEA based on MDM2 (Hsa)
- mki67.L (marker of proliferation Ki-67 L homeolog): marker via orthology, IEA based on MKI67 (Hsa)
- mki67.S (marker of proliferation Ki-67 S homeolog): marker via orthology, IEA based on MKI67 (Hsa)
- pold1.L (polymerase (DNA directed), delta 1, catalytic subunit L homeolog): implicated via orthology, IEA based on POLD1 (Hsa)
- slco1b3.L (solute carrier organic anion transporter family member 1B3 L homeolog): implicated via orthology, IEA based on SLCO1B3 (Hsa)
- slco1b3.S (solute carrier organic anion transporter family member 1B3 S homeolog): implicated via orthology, IEA based on SLCO1B3 (Hsa)
- sod2.L (superoxide dismutase 2 L homeolog): implicated via orthology, IEA based on SOD2 (Hsa)
- sod2.S (superoxide dismutase 2 S homeolog): implicated via orthology, IEA based on SOD2 (Hsa)
- stat2.L (signal transducer and activator of transcription 2 L homeolog): implicated via orthology, IEA based on STAT2 (Hsa)
- stat2.S (signal transducer and activator of transcription 2 S homeolog): implicated via orthology, IEA based on STAT2 (Hsa)
- tert.L (telomerase reverse transcriptase L homeolog): implicated via orthology, IEA based on TERT (Hsa)
- tnf.L (tumor necrosis factor L homeolog): implicated via orthology, IEA based on TNF (Hsa)
- tnf.S (tumor necrosis factor S homeolog): implicated via orthology, IEA based on TNF (Hsa)
- tp53.L (tumor protein p53 L homeolog): implicated via orthology, IEA based on TP53 (Hsa)
- tp53.S (tumor protein p53 S homeolog): implicated via orthology, IEA based on TP53 (Hsa)
- wdr1.L (WD repeat domain 1 L homeolog): implicated via orthology, IEA based on WDR1 (Hsa)
- wdr1.S (WD repeat domain 1 S homeolog): implicated via orthology, IEA based on WDR1 (Hsa)

Further genes annotated to more specific terms (22):
clpb.L copz1.L copz1.S csf3r.L cxcr4.L cxcr4.S g6pc3.L gata1.L gata1.S hax1.L jagn1.L jagn1.S sec61a1.L sec61a1.S srp54.L srp54.S srp68.L srp68.S usb1.L vps45.S was.L was.S

Disease: neutropenia
A decrease in the number of NEUTROPHILS found in the blood.
Identifier: DOID:1227
Synonyms: DECREASED TOTAL NEUTROPHIL COUNT; neutropenias
Parent terms: is a agranulocytosis
Child terms with annotated genes: severe congenital neutropenia (19); poikiloderma with neutropenia (1); 3-methylglutaconic aciduria type 7 (1); X-linked dyserythropoietic anemia (2); WHIM Syndrome (2)
